Organism: Homo sapiens
Source: Rat Genome Database disease ontology annotations
Evidence codes: EXP inferred from experiment; IAGP association of genotype and phenotype

Genes annotated directly (3):
- CC2D2A (coiled-coil and C2 domain containing 2A): IAGP from ClinVar PMID:25741868
- OFD1 (OFD1 centriole and centriolar satellite protein): EXP from CTD; IAGP from ClinVar; IAGP from OMIM; 6 more
- PKD1 (polycystin 1, transient receptor potential channel interacting): IAGP from ClinVar PMID:10655152

Disease: Joubert syndrome 10
A Joubert syndrome that has material basis in X-linked recessive inheritance of mutation in the OFD1 gene on chromosome Xp22.2.
Identifier: DOID:0110981
Synonyms: JBTS10
Parent terms: is a Joubert syndrome; is a X-linked recessive disease; is a Muscle Hypotonia
